Organism: Homo sapiens
Source: Enrichr library Jensen COMPARTMENTS
Set type: proteins located in a subcellular compartment
Resource: http://compartments.jensenlab.org/

Genes (26):
- RRP7A (ribosomal RNA processing 7 homolog A)
- IMP3 (IMP U3 small nucleolar ribonucleoprotein 3)
- RPS7 (ribosomal protein S7)
- IMP4 (IMP U3 small nucleolar ribonucleoprotein 4)
- BMS1 (BMS1 ribosome biogenesis factor)
- UTP18 (UTP18 small subunit processome component)
- HEATR1 (HEAT repeat containing 1)
- UTP6 (UTP6 small subunit processome component)
- MPHOSPH10 (M-phase phosphoprotein 10)
- RPSA (ribosomal protein SA)
- CMSS1 (cms1 ribosomal small subunit homolog)
- RSL1D1 (ribosomal L1 domain containing 1)
- TBL3 (transducin beta like 3)
- NOC2L (NOC2 like nucleolar associated transcriptional repressor)
- WDR12 (WD repeat domain 12)
- NOL6 (nucleolar protein 6)
- RRP36 (ribosomal RNA processing 36)
- PES1 (pescadillo ribosomal biogenesis factor 1)
- UTP20 (UTP20 small subunit processome component)
- BOP1 (BOP1 ribosomal biogenesis factor)
- WDR46 (WD repeat domain 46)
- WDR3 (WD repeat domain 3)
- NOC4L (nucleolar complex associated 4 homolog)
- NOP14 (NOP14 nucleolar protein)
- PWP2 (PWP2 small subunit processome component)
- WDR37 (WD repeat domain 37)

Set: 90S preribosome
